# tRNA pseudouridine synthesis

Organism: Gallus gallus
Source: Gene Ontology annotations
Aspect: biological process
Evidence codes: IBA biological aspect of ancestor; IEA electronic annotation

The intramolecular conversion of uridine to pseudouridine in a tRNA molecule.

Genes annotated directly (4):
- PUS1 (pseudouridylate synthase 1): involved in, IEA; IBA
- PUS10 (pseudouridylate synthase 10): involved in, IBA; IEA
- PUS3 (pseudouridylate synthase 3): involved in, IBA; IEA
- PUSL1 (pseudouridylate synthase-like 1): involved in, IBA; IEA

Genes annotated directly: involved in, IEA (4):
A0A8V0ZRA9, PUS7, RPUSD1, RPUSD2

Further genes annotated to more specific terms (2):
TRUB2, RPUSD4

Identifier: GO:0031119
Parent terms: is a pseudouridine synthesis; is a tRNA modification
Child terms with annotated genes: mitochondrial tRNA pseudouridine synthesis (2)
